# condensin complex

Organism: Arabidopsis thaliana
Source: Gene Ontology annotations
Aspect: cellular component
Evidence codes: IBA biological aspect of ancestor; IEA electronic annotation; ISS sequence or structural similarity

A multisubunit protein complex that plays a central role in chromosome condensation in meiosis and mitosis.

Genes annotated directly (5):
- EMB2795 (condensin complex subunit): part of, IEA; IBA
- AT4G15890 (binding protein): part of, IEA; IBA
- ATSMC2 (Structural maintenance of chromosomes (SMC) family protein): part of, IBA; IEA
- EMB2656 (ARM repeat superfamily protein): part of, IEA; IBA
- SMC2 (structural maintenance of chromosomes 2): part of, IBA; IEA; ISS PMID:11846874

Genes annotated directly: part of, IBA (5):
AT1G03290 AT3G57060 HEB1 HEB2 SMC3

Identifier: GO:0000796
Parent terms: is a protein-containing complex; part of chromosome
